Set: dazl
Species: Homo sapiens
Database: Harmonizome dataset GeneRIF Biological Term Annotations
Description: deleted in azoospermia-like. The DAZ (Deleted in AZoospermia) gene family encodes potential RNA binding proteins that are expressed in prenatal and postnatal germ cells of males and females. The protein encoded by this gene is localized to the nucleus and cytoplasm of fetal germ cells and to the cytoplasm of developing oocytes. In the testis, this protein is localized to the nucleus of spermatogonia but relocates to the cytoplasm during meiosis where it persists in spermatids and spermatozoa. Transposition and amplification of this autosomal gene during primate evolution gave rise to the DAZ gene cluster on the Y chromosome. Mutations in this gene have been linked to severe spermatogenic failure and infertility in males. Two transcript variants encoding different isoforms have been found for this gene. [provided by RefSeq, Jun 2010] (NCBI Entrez Gene Database, 1618)
Set type: biological term
Association: gene-biological term associations from literature-supported statements describing functions of genes
Measurement: association by literature curation

Genes (11):
- BOLL (boule RNA binding protein)
- DAZ1 (deleted in azoospermia 1)
- DAZAP1 (DAZ associated protein 1)
- DAZL (deleted in azoospermia like)
- DDX4 (DEAD-box helicase 4)
- FSHR (follicle stimulating hormone receptor)
- MTHFR (methylenetetrahydrofolate reductase)
- NANOG (Nanog homeobox)
- NODAL (nodal growth differentiation factor)
- PUM2 (pumilio RNA binding family member 2)
- SDAD1 (SDA1 domain containing 1)
